Organism: Homo sapiens
Source: Enrichr library Virus-Host PPI P-HIPSTer 2020
Set type: human proteins that interact, or are predicted to interact, with a virus or viral protein
Resource: http://phipster.org/

Genes (26):
- BRCA1 (BRCA1 DNA repair associated)
- BRD4 (bromodomain containing 4)
- STAT1 (signal transducer and activator of transcription 1)
- APC (APC regulator of Wnt signaling pathway)
- BAG3 (BAG cochaperone 3)
- YWHAB (tyrosine 3-monooxygenase/tryptophan 5-monooxygenase activation protein beta)
- ESR1 (estrogen receptor 1)
- YWHAE (tyrosine 3-monooxygenase/tryptophan 5-monooxygenase activation protein epsilon)
- VARS1 (valyl-tRNA synthetase 1)
- EP300 (EP300 lysine acetyltransferase)
- STAT3 (signal transducer and activator of transcription 3)
- YWHAH (tyrosine 3-monooxygenase/tryptophan 5-monooxygenase activation protein eta)
- CTNNB1 (catenin beta 1)
- CREBBP (CREB binding lysine acetyltransferase)
- ARHGEF4 (Rho guanine nucleotide exchange factor 4)
- SFN (stratifin)
- GRB2 (growth factor receptor bound protein 2)
- KAT2B (lysine acetyltransferase 2B)
- YWHAG (tyrosine 3-monooxygenase/tryptophan 5-monooxygenase activation protein gamma)
- SRC (SRC proto-oncogene, non-receptor tyrosine kinase)
- STK25 (serine/threonine kinase 25)
- YWHAZ (tyrosine 3-monooxygenase/tryptophan 5-monooxygenase activation protein zeta)
- TRIM28 (tripartite motif containing 28)
- RAD23B (RAD23 nucleotide excision repair protein B)
- APP (amyloid beta precursor protein)
- YWHAQ (tyrosine 3-monooxygenase/tryptophan 5-monooxygenase activation protein theta)

Set: Human coronavirus HKU1 small membrane protein (gene: E)
